Relations of Homo sapiens SESN1 in curated interaction databases, through Pathway Commons

SESN1 interacts with HNRNPL (BioGRID) [PMID 28611215]; KEAP1 (IntAct/BioGRID) [PMID 23274085]; MIOS (IntAct/BioGRID) [PMID 25263562]; NXF1 (BioGRID) [PMID 22658674]; PLEKHA4 (BioGRID) [PMID 31091453]; PRDX1 (BIND/BioGRID/HPRD) [PMID 15105503]; RBX1 (IntAct/BioGRID) [PMID 23274085]; SESN2 (DIP) [PMID 26449471]; SESN3 (DIP) [PMID 26449471]; SQSTM1 (IntAct/BioGRID) [PMID 23274085]; TAF1 (BIND) [PMID 12808131]; WDR24 (IntAct/DIP/BioGRID) [PMID 25263562, 26449471]; WDR59 (IntAct) [PMID 25263562].